# Highly expressed in Astrocyte

Organism: Rattus norvegicus
Source: miEAA, Cellular miRNAome Highly expressed mature

microRNAs (13):
- rno-let-7c-5p
- rno-let-7f-5p
- rno-let-7i-5p
- rno-miR-100-5p
- rno-miR-127-3p
- rno-miR-181a-5p
- rno-miR-21-5p
- rno-miR-22-3p
- rno-miR-222-3p
- rno-miR-27a-3p
- rno-miR-30a-5p
- rno-miR-92a-3p
- rno-miR-92b-3p
